heme biosynthetic process
Caenorhabditis elegans, Gene Ontology annotations

The chemical reactions and pathways resulting in the formation of heme, any compound of iron complexed in a porphyrin (tetrapyrrole) ring, from less complex precursors.

Identifier: GO:0006783
Synonyms: haem biosynthesis; haem biosynthetic process; heme anabolism; heme biosynthesis; heme formation; heme synthesis
Parent terms: is a porphyrin-containing compound biosynthetic process; is a heme metabolic process; is a pigment biosynthetic process
Child terms with annotated genes: heme A biosynthetic process (2)
Aspect: biological process
Evidence codes: IBA biological aspect of ancestor; IEA electronic annotation

Genes annotated directly (2):
- fecl-1 (FErroChelatase-Like): involved in, IEA; IBA
- cox-10 (Protoheme IX farnesyltransferase, mitochondrial): involved in, IEA

Further genes annotated to more specific terms (1):
cox-15
